Hygroma cervical
Homo sapiens, Enrichr library Rare Diseases AutoRIF Gene Lists

Set type: genes associated with a disease
Resource: https://amp.pharm.mssm.edu/geneshot/

Genes (47):
CNTN1, FOXN1, BLM, SYNE1, F2, SMS, RHO, CHIA, TNN, MAL, C7, CAST, DOK7, CHRNG, SACS, ABR, NODAL, AFP, MSN, RAPSN, MCC, FES, BAD, POR, SRI,
STAT1, LAT, PIP, DBP, C6, BCR, MOS, MYC, C2, ARC, MTOR, GAST, EBP, THBS1, CHRNA1, CD34, CHRND, ITCH, MKI67, POLE, SCT, MOK
